Disease: mitochondrial DNA depletion syndrome 19
Species: Drosophila melanogaster
Database: Alliance of Genome Resources disease annotations
Description: A mitochondrial DNA depletion syndrome that has material basis in compound heterozygous mutation in the SLC25A10 gene on chromosome 17q25.3.
Identifier: DOID:0070450
Synonyms: MTDPS19; SLC25A10-RELATED CONDITION
Parent terms: is a autosomal recessive disease; is a mitochondrial DNA depletion syndrome
Evidence codes: IEA electronic annotation

Associated genes (5):
- Dic2 (Dicarboxylate carrier 2): implicated via orthology, IEA based on SLC25A10 (Hsa)
- CG6893 (uncharacterized protein): implicated via orthology, IEA based on SLC25A10 (Hsa)
- Dic1 (Dicarboxylate carrier 1): implicated via orthology, IEA based on SLC25A10 (Hsa)
- Dic4 (Dicarboxylate carrier 4): implicated via orthology, IEA based on SLC25A10 (Hsa)
- Dic3 (Dicarboxylate carrier 3): implicated via orthology, IEA based on SLC25A10 (Hsa)
